gastric ulcer
Xenopus tropicalis, Alliance of Genome Resources disease annotations

Ulceration of the GASTRIC MUCOSA due to contact with GASTRIC JUICE. It is often associated with HELICOBACTER PYLORI infection or consumption of nonsteroidal anti-inflammatory drugs (NSAIDS).

Identifier: DOID:10808
Synonyms: acute gastric ulcer with haemorrhage and perforation; acute gastric ulcer with hemorrhage and obstruction; acute gastric ulcer with hemorrhage and perforation; acute gastric ulcer with hemorrhage and perforation, with obstruction; acute gastric ulcer with hemorrhage and perforation, without mention of obstruction; acute gastric ulcer with hemorrhage AND with perforation but without obstruction
Parent terms: is a peptic ulcer disease
Evidence codes: IEA electronic annotation

Associated genes (43):
- cat.3 (catalase, gene 3): marker via orthology, IEA based on Cat (Rno)
- cftr (cystic fibrosis transmembrane conductance regulator): implicated via orthology, IEA based on Cftr (Rno)
- oxt (oxytocin/neurophysin I prepropeptide): implicated via orthology, IEA based on Oxt (Rno)
- angpt1 (angiopoietin 1): marker via orthology, IEA based on Angpt1 (Rno)
- timp1 (TIMP metallopeptidase inhibitor 1): marker via orthology, IEA based on Timp1 (Rno)
- bcl2l1 (BCL2 like 1): implicated via orthology, IEA based on Bcl2l1 (Rno)
- faslg (Fas ligand): marker via orthology, IEA based on Faslg (Rno)
- muc5ac (mucin 5AC, oligomeric mucus/gel-forming): marker via orthology, IEA based on Muc5ac (Rno)
- idua (alpha-L-iduronidase): marker via orthology, IEA based on Idua (Rno)
- muc6 (mucin 6, oligomeric mucus/gel-forming): implicated via orthology, IEA based on Muc6 (Rno)
- cblif (cobalamin binding intrinsic factor): marker via orthology, IEA based on CBLIF (Hsa)
- bcl2 (B-cell CLL/lymphoma 2): implicated via orthology, IEA based on Bcl2 (Rno)
- oxtr (oxytocin receptor): implicated via orthology, IEA based on Oxtr (Rno)
- mmp9.2 (matrix metallopeptidase 9 gene 2): marker via orthology, IEA based on Mmp9 (Rno)
- cat.2 (catalase, gene 2): marker via orthology, IEA based on Cat (Rno)
- sst (somatostatin, gene 1): marker via orthology, IEA based on Sst (Rno)
- mmp2 (matrix metallopeptidase 2): marker via orthology, IEA based on Mmp2 (Rno)
- fgf2 (fibroblast growth factor 2): implicated via orthology, IEA based on FGF2 (Hsa)
- fas (Fas cell surface death receptor): marker via orthology, IEA based on Fas (Rno)
- trpv1 (transient receptor potential cation channel, subfamily V, member 1): implicated via orthology, IEA based on Trpv1 (Rno)
- tff3 (trefoil factor 3, gene 1): marker via orthology, IEA based on Tff1 (Rno)
- ptgs2 (prostaglandin-endoperoxide synthase 2): implicated via orthology, IEA based on Ptgs2 (Rno)
- f13a1 (coagulation factor XIII, A1 polypeptide): marker via orthology, IEA based on F13a1 (Rno)
- tek (TEK receptor tyrosine kinase): marker via orthology, IEA based on Tek (Rno)
- LOC100489735 (matrix metalloproteinase-18): marker via orthology, IEA based on Mmp3 (Rno)
- fos (FBJ murine osteosarcoma viral oncogene homolog): implicated via orthology, IEA based on Fos (Rno)
- LOC100491214 (matrix metalloproteinase-18): marker via orthology, IEA based on Mmp3 (Rno)
- mmp13l (matrix metallopeptidase 13 (collagenase 3) like): marker via orthology, IEA based on Mmp13 (Rno)
- LOC108647333 (mucin-2-like): marker via orthology, IEA based on Muc5ac (Rno)
- cat (catalase, gene 1): marker via orthology, IEA based on Cat (Rno)
- foxo4 (forkhead box O4): marker via orthology, IEA based on Foxo4 (Rno)
- bad (BCL2 associated agonist of cell death): implicated via orthology, IEA based on Bad (Rno)
- LOC100491547 (matrix metalloproteinase-18): marker via orthology, IEA based on Mmp3 (Rno)
- tff3.2 (trefoil factor 3, gene 2): marker via orthology, IEA based on Tff1 (Rno)
- casp3.2 (caspase 3, gene 2): marker via orthology, IEA based on Casp3 (Rno)
- mapk1 (mitogen-activated protein kinase 1): implicated via orthology, IEA based on Mapk1 (Rno)
- col18a1 (collagen type XVIII alpha 1): marker via orthology, IEA based on Col18a1 (Rno)
- nos3 (nitric oxide synthase 3): marker via orthology, IEA based on Nos3 (Rno)
- ptger1 (prostaglandin E receptor 1): implicated via orthology, IEA based on Ptger1 (Rno)
- hrh3 (histamine receptor H3): implicated via orthology, IEA based on Hrh3 (Rno)
- ada.2 (adenosine deaminase, gene 2): marker via orthology, IEA based on ADA (Hsa)
- ada (adenosine deaminase): marker via orthology, IEA based on ADA (Hsa)
- agt (angiotensinogen): implicated via orthology, IEA based on Agt (Rno)
